Curated Gene Ontology annotations of one organism
Evidence codes: ISS sequence or structural similarity

glycerol metabolic process (biological process, GO:0006071)
- glpK (Glycerol kinase): involved in, ISS

glycerol kinase activity (molecular function, GO:0004370)
- glpK: enables, ISS

Organism: Desulfitobacterium hafniense DCB-2
